Disease: prediabetes syndrome
Species: Saccharomyces cerevisiae S288C
Database: Alliance of Genome Resources disease annotations
Description: A glucose metabolism disease that is characterized by blood glucose levels are high, but not high enough to be classified as type 2 diabetes.
Identifier: DOID:11716
Synonyms: prediabetes; prediabetic state; prediabetic states
Parent terms: is a glucose metabolism disease; is a diabetes mellitus
Evidence codes: IEA electronic annotation

Associated genes (3):
- BOR1 (Bor1p): marker via orthology, IEA based on Slc4a2 (Rno), Slc4a8 (Rno)
- HST2 (histone deacetylase HST2): marker via orthology, IEA based on Sirt3 (Rno)
- FZO1 (mitofusin): marker via orthology, IEA based on Mfn2 (Rno)
